CTP biosynthetic process (GO:0006241)
Drosophila melanogaster, FlyEnrichr library GO Biological Process GeneRIF

Set type: genes linked to the term through PubMed papers that mention both

Genes (10):
ana2, ctp, Ctps, hpo, mud, Myc, Pcyt1, Pcyt2, robl, sw
